# regulation of skeletal muscle cell proliferation (GO:0014857)

Organism: Homo sapiens
Source: miEAA, GO Annotations indirect mature

microRNAs (66):
hsa-miR-125a-5p, hsa-miR-125b-5p, hsa-miR-129-5p, hsa-miR-146a-3p, hsa-miR-185-5p, hsa-miR-192-3p, hsa-miR-193b-3p, hsa-miR-203a-3p, hsa-miR-204-5p, hsa-miR-20a-3p, hsa-miR-2117, hsa-miR-26b-5p, hsa-miR-301a-5p, hsa-miR-301b-5p, hsa-miR-30b-5p, hsa-miR-3156-3p, hsa-miR-324-3p, hsa-miR-33a-5p, hsa-miR-33b-5p, hsa-miR-345-3p, hsa-miR-3606-3p, hsa-miR-3613-3p, hsa-miR-362-5p, hsa-miR-3667-3p, hsa-miR-3921,
hsa-miR-3940-5p, hsa-miR-4273, hsa-miR-4279, hsa-miR-4301, hsa-miR-4319, hsa-miR-4446-5p, hsa-miR-4482-3p, hsa-miR-4507, hsa-miR-4653-5p, hsa-miR-4668-3p, hsa-miR-4677-5p, hsa-miR-4695-3p, hsa-miR-4732-3p, hsa-miR-4755-5p, hsa-miR-4766-5p, hsa-miR-5006-3p, hsa-miR-500b-5p, hsa-miR-501-5p, hsa-miR-511-5p, hsa-miR-513a-3p, hsa-miR-513c-3p, hsa-miR-514a-3p, hsa-miR-514b-3p, hsa-miR-548c-3p, hsa-miR-580-5p,
hsa-miR-605-5p, hsa-miR-623, hsa-miR-629-5p, hsa-miR-670-5p, hsa-miR-6728-3p, hsa-miR-6734-3p, hsa-miR-6739-3p, hsa-miR-6740-3p, hsa-miR-6740-5p, hsa-miR-6817-3p, hsa-miR-6832-3p, hsa-miR-6839-3p, hsa-miR-6873-3p, hsa-miR-7110-3p, hsa-miR-7156-5p, hsa-miR-7159-3p
